systemic lupus erythematosus
Caenorhabditis elegans, Alliance of Genome Resources disease annotations

A lupus erythematosus that is an inflammation of connective tissue marked by skin rashes, joint pain and swelling, inflammation of the kidneys and inflammation of the tissue surrounding the heart.

Identifier: DOID:9074
Synonyms: disseminated lupus erythematosus; Libman Sacks disease; lupus erythematosus disseminatus; SLE; SLEH1; SLE - systemic lupus erythematosus
Parent terms: is a connective tissue disease; is a lupus erythematosus; is a Inflammation
Child terms with annotated genes: lupus nephritis (6)
Evidence codes: IEA electronic annotation

Associated genes (74):
- aman-2 (Alpha-mannosidase): implicated via orthology, IEA based on Man2a1 (Mmu)
- blmp-1 (B lymphocyte-induced maturation protein 1 homolog): implicated via orthology, IEA based on Prdm1 (Mmu)
- cah-3 (Putative carbonic anhydrase 3): implicated via orthology, IEA based on CA1 (Hsa), CA2 (Hsa)
- cah-5 (Putative carbonic anhydrase 5): implicated via orthology, IEA based on CA1 (Hsa), CA2 (Hsa)
- cah-6 (Carbonic anhydrase): implicated via orthology, IEA based on CA1 (Hsa), CA2 (Hsa)
- cbp-1 (Protein cbp-1): implicated via orthology, IEA based on Ep300 (Mmu)
- chaf-1 (Chromatin assembly factor 1 subunit A dimerization domain-containing protein): implicated via orthology, IEA based on CHAF1A (Hsa)
- cki-1 (Cyclin-dependent kinase inhibitor 1): implicated via orthology, IEA based on Cdkn1a (Mmu)
- cki-2 (Cyclin-dependent kinase inhibitor domain-containing protein): implicated via orthology, IEA based on Cdkn1a (Mmu)
- clr-1 (Receptor-type tyrosine-protein phosphatase;protein-tyrosine-phosphatase): implicated via orthology, IEA based on Ptprc (Mmu)
- dhcr-7 (7-dehydrocholesterol reductase): implicated via orthology, IEA based on Lbr (Mmu)
- drh-1 (Helicase ATP-binding domain-containing protein;RNA helicase): implicated via orthology, IEA based on Ifih1 (Mmu)
- drh-3 (Helicase ATP-binding domain-containing protein): implicated via orthology, IEA based on Ifih1 (Mmu)
- F09G2.8 (putative phospholipase D F09G2.8): implicated via orthology, IEA based on PLD4 (Hsa), Pld4 (Mmu)
- gldi-2 (EGF-like domain-containing protein): marker via orthology, IEA based on LDLR (Hsa)
- gst-10 (Glutathione S-transferase P 10;glutathione transferase): implicated via orthology, IEA based on GSTM1 (Hsa)
- gst-23 (Glutathione S-transferase): implicated via orthology, IEA based on GSTM1 (Hsa)
- haf-7 (HAlF transporter (PGP related)): implicated via orthology, IEA based on TAP1 (Hsa), TAP2 (Hsa); IEA based on TAP2 (Hsa)
- haf-8 (HAlF transporter (PGP related)): implicated via orthology, IEA based on TAP1 (Hsa), TAP2 (Hsa); IEA based on TAP2 (Hsa)
- hsp-1 (Heat shock protein hsp-1): implicated via orthology, IEA based on HSPA1A (Hsa), HSPA1L (Hsa)
- hsp-60 (Chaperonin homolog Hsp-60, mitochondrial;Heat shock protein 60): marker via orthology, IEA based on HSPD1 (Hsa)
- jun-1 (BZIP domain-containing protein;Transcription factor jun-1): implicated via orthology, IEA based on Junb (Mmu)
- lev-9 (Protein lev-9): implicated via orthology, IEA based on CR2 (Hsa)
- lin-40 (DIOX_N domain-containing protein;ELM2 domain-containing protein): implicated via orthology, IEA based on Mta2 (Mmu)
- mlt-11 (Papilin): marker via orthology, IEA based on TFPI (Hsa)
- nhr-116 (Nuclear receptor): implicated via orthology, IEA based on Rxra (Mmu)
- nhr-129 (Nuclear Hormone Receptor family): implicated via orthology, IEA based on Rxra (Mmu)
- nhr-136 (Nuclear hormone receptor family member nhr-136;Nuclear receptor domain-containing protein): implicated via orthology, IEA based on Rxra (Mmu)
- nhr-141 (Nuclear Hormone Receptor family): implicated via orthology, IEA based on Rxra (Mmu)
- nhr-147 (Nuclear Hormone Receptor family): implicated via orthology, IEA based on Rxra (Mmu)
- nhr-148 (Nuclear Hormone Receptor family): implicated via orthology, IEA based on Rxra (Mmu)
- nhr-149 (NR LBD domain-containing protein;Nuclear Hormone Receptor family): implicated via orthology, IEA based on Rxra (Mmu)
- nhr-152 (Nuclear Hormone Receptor family): implicated via orthology, IEA based on Rxra (Mmu)
- nhr-154 (Nuclear hormone receptor family member nhr-154): implicated via orthology, IEA based on Rxra (Mmu)
- nhr-168 (Nuclear Hormone Receptor family): implicated via orthology, IEA based on Rxra (Mmu)
- nhr-173 (Nuclear receptor): implicated via orthology, IEA based on Rxra (Mmu)
- nhr-206 (Nuclear receptor): implicated via orthology, IEA based on Rxra (Mmu)
- nhr-207 (Nuclear receptor): implicated via orthology, IEA based on Rxra (Mmu)
- nhr-208 (Nuclear Hormone Receptor family): implicated via orthology, IEA based on Rxra (Mmu)
- nhr-209 (Nuclear hormone receptor family member nhr-209): implicated via orthology, IEA based on Rxra (Mmu)
- nhr-221 (Nuclear Hormone Receptor family): implicated via orthology, IEA based on Rxra (Mmu)
- nhr-36 (Nuclear hormone receptor E75): implicated via orthology, IEA based on Rxra (Mmu)
- nhr-60 (Nuclear hormone receptor family member nhr-60): implicated via orthology, IEA based on Rxra (Mmu)
- nhr-93 (Nuclear Hormone Receptor family): implicated via orthology, IEA based on Rxra (Mmu)
- ptpn-22 (Protein-tyrosine-phosphatase): implicated via orthology, IEA based on PTPN22 (Hsa)
- rgef-1 (Ras guanyl-releasing protein 3): implicated via orthology, IEA based on Rasgrp1 (Mmu)
- rle-1 (Regulation of longevity by E3 ubiquitin-protein ligase): implicated via orthology, IEA based on Rc3h1 (Mmu)
- rnp-7 (U1 small nuclear ribonucleoprotein 70 kDa): implicated via orthology, IEA based on SNRNP70 (Hsa)
- rop-1 (RNA-binding protein RO60): implicated via orthology, IEA based on Ro60 (Mmu)
- rpl-12 (Large ribosomal subunit protein uL11): implicated via orthology, IEA based on RPL12 (Hsa)
- rpl-14 (Large ribosomal subunit protein eL14): implicated via orthology, IEA based on RPL14 (Hsa)
- rsf-1 (Ras association domain-containing protein 1 homolog): implicated via orthology, IEA based on Rassf5 (Mmu)
- smf-1 (NRAMP-like transporter smf-1): implicated via orthology, IEA based on SLC11A1 (Hsa)
- smf-2 (NRAMP-like transporter smf-2): implicated via orthology, IEA based on SLC11A1 (Hsa)
- smf-3 (NRAMP-like transporter smf-3): implicated via orthology, IEA based on SLC11A1 (Hsa)
- snr-1 (Small nuclear ribonucleoprotein Sm D3): implicated via orthology, IEA based on SNRPD3 (Hsa)
- snr-3 (Sm domain-containing protein;putative small nuclear ribonucleoprotein Sm D1): implicated via orthology, IEA based on SNRPD1 (Hsa), Snrpd1 (Rno)
- snr-4 (putative small nuclear ribonucleoprotein Sm D2): implicated via orthology, IEA based on SNRPD2 (Hsa)
- snrp-3 (U1 small nuclear ribonucleoprotein C): implicated via orthology, IEA based on SNRPC (Hsa)
- sod-2 (Superoxide dismutase): implicated via orthology, IEA based on SOD2 (Hsa)
- sod-3 (Superoxide dismutase): implicated via orthology, IEA based on SOD2 (Hsa)
- src-1 (Tyrosine protein-kinase src-1): implicated via orthology, IEA based on BLK (Hsa)
- src-2 (Tyrosine protein-kinase src-2): implicated via orthology, IEA based on BLK (Hsa), Lyn (Mmu)
- sta-1 (Signal transducer and activator of transcription 1): implicated via orthology, IEA based on STAT4 (Hsa)
- sur-6 (Serine/threonine-protein phosphatase 2A regulatory subunit sur-6): marker via orthology, IEA based on PPP2R2B (Hsa)
- T05C3.6 (Carb-bd_dom_fam9 domain-containing protein;PLD phosphodiesterase domain-containing protein): implicated via orthology, IEA based on PLD4 (Hsa), Pld4 (Mmu)
- tag-290 (BPTI/Kunitz inhibitor domain-containing protein): marker via orthology, IEA based on TFPI (Hsa)
- W01C8.5 (DM13 domain-containing protein): marker via orthology, IEA based on THBD (Hsa)
- W02F12.4 (Exonuclease domain-containing protein): implicated via orthology, IEA based on TREX1 (Hsa)
- Y51A2D.13 (PLD phosphodiesterase domain-containing protein): implicated via orthology, IEA based on PLD4 (Hsa), Pld4 (Mmu)
- Y55F3BR.2 (BPTI/Kunitz inhibitor domain-containing protein;EB domain-containing protein): marker via orthology, IEA based on TFPI (Hsa)
- Y71G12B.23 (Hemolysin-III related-domain-containing protein;Monocyte to macrophage differentiation factor): marker via orthology, IEA based on MMD (Hsa)
- zmp-5 (Peptidase metallopeptidase domain-containing protein): marker via orthology, IEA based on MMP1 (Hsa)
- ztf-16 (Zinc finger protein ztf-16): implicated via orthology, IEA based on Ikzf3 (Mmu)

Further genes annotated to more specific terms (6):
- mlt-7 (Peroxidase mlt-7 light chain)
- otub-1 (Ubiquitin thioesterase otubain-like)
- rme-2 (EGF-like domain-containing protein)
- skpo-1 (Peroxidase skpo-1)
- skpo-2 (peroxidase)
- snr-6 (putative small nuclear ribonucleoprotein E)
